L-gulonolactone oxidase activity
Canis lupus familiaris, Gene Ontology annotations

Catalysis of the reaction: L-gulono-1,4-lactone + O2 = L-xylo-hex-3-ulonolactone + H2O2.

Identifier: GO:0050105
Parent terms: is a oxidoreductase activity, acting on the CH-OH group of donors, oxygen as acceptor
Aspect: molecular function
Evidence codes: IBA biological aspect of ancestor; IEA electronic annotation

Genes annotated directly (1):
- GULO (gulonolactone (L-) oxidase): enables, IEA; IBA
